vestibuloauditory system
Danio rerio, ZFIN single-gene phenotypes, by affected structure or process

Sensory system responsible for the perception of spatial orientation and auditory stimuli.

Identifier: ZFA:0001138
Parent terms: is a sensory system
Child terms with annotated genes: otic placode (39); inner ear (433); statoacoustic (VIII) ganglion (24)
Aspect: zebrafish anatomy
Further genes annotated only to more specific terms: 469

Genes whose perturbation gives this phenotype (1):
- sparc (secreted protein, acidic, cysteine-rich (osteonectin)): (functionality) AB + MO2-sparc ZDB-PUB-080429-7; (functionality) AB + MO3-sparc ZDB-PUB-080429-7
